# NONHSAG008242

Organism: Homo sapiens
Source: miEAA, NPInter precursor

microRNAs (8):
- hsa-mir-148b
- hsa-mir-6838
- hsa-mir-191
- hsa-mir-411
- hsa-mir-320a
- hsa-mir-30c-1
- hsa-mir-148a
- hsa-mir-222
